# Klinefelter Syndrome

Organism: Homo sapiens
Source: DisGeNET, all sources
Class: Disease or Syndrome

Score 0.1 to 0.3 (6):
NR0B1, AR, FGFR1, GNRHR, BRD2, KISS1R

Score below 0.1, mostly text-mined (144):
ANOS1, SOX2, PROP1, POLR3A, FGF8, LEP, CHD7, GNRH1, POLR3B, PROK2, PROKR2, AMH, AZF1, NR5A1, GH1, INSL3, KISS1, LEPR, POMC, PRL, TACR3, KLK3, CFTR, CYP19A1, DAZ1,
ESRRB, LHB, MECP2, MPZ, MTHFR, SERPINE1, SERPINA4, PMP22, SHBG, SHOX, SRY, STAR, TAC3, XIST, PNPLA6, TLR7, HT, AOC1, AFP, STS, AXL, AZGP1, BBS1, BRCA2, CD40,
CP, CTLA4, EPO, ESR2, F2, F2R, F5, FGF2, FGF3, FGF9, FGF10, FMR1, FSHB, MSTN, GJA1, GK, GPER1, IGF1, IL4, INHA, INHBA, JAK2, KCNJ11, KRT18, LHCGR,
MAOA, MC4R, MT-ND6, NDN, NFKB1, OTC, PRKN, SERPINA1, PLAG1, PROS1, PTHLH, RAD9A, RBMY1HP, S100A4, SLC6A8, SOAT1, SOX9, SST, AURKC, VAMP7, TRH, TYRO3, UCHL1, USH2A, KDM6A,
VTN, KDM5C, IKBKG, TNFSF11, PDE5A, BECN1, DLK1, FGF17, NRP2, NRP1, NR1I2, ARHGEF7, NPEPPS, IQCB1, RABGAP1L, G3BP1, SEMA3A, TUBB3, EBP, JTB, IL1RAPL1, WDHD1, LDOC1, QPCT, NSMF,
CD274, PSAT1, NEUROG3, SOST, ASCC1, RNF216, WDR11, PCDH19, GAS5, SLC52A2, MUL1, HENMT1, PWAR1, CBLL2, GGN, CCDC141, IGSF10, LINC01569, H3P40

UMLS: C0022735
